Organism: Danio rerio
Source: Gene Ontology annotations
Aspect: molecular function
Evidence codes: IBA biological aspect of ancestor; IEA electronic annotation; IMP mutant phenotype; ISS sequence or structural similarity

Genes annotated directly (2):
- setdb1b (SET domain bifurcated histone lysine methyltransferase 1b): enables, ISS; IEA
- sp7 (Sp7 transcription factor): enables, IMP (part of positive regulation of gene expression) PMID:31894108

Genes annotated directly: enables, ISS; IBA (4):
tp53, bmi1b, znf750, bmi1a

Genes annotated directly: enables, ISS (4):
egr1 ezh2 myod1 setdb1a

Genes annotated directly: enables, IBA (4):
hnrnpua hnrnpub morf4l1 pcgf1

GO term: promoter-specific chromatin binding
Binding to a section of chromatin that is associated with gene promoter sequences of DNA.
Identifier: GO:1990841
Parent terms: is a chromatin binding
